# endonuclease activity

Organism: Escherichia coli K-12
Source: Gene Ontology annotations
Aspect: molecular function
Evidence codes: EXP inferred from experiment; IBA biological aspect of ancestor; IDA direct assay; IEA electronic annotation

Catalysis of the cleavage of ester linkages within nucleic acids by creating internal breaks.

Genes annotated directly (7):
- cas1 (multifunctional nuclease Cas1): enables, IEA; IBA
- endA (DNA-specific endonuclease I): enables, IDA PMID:4991605
- mutH (DNA mismatch repair protein MutH): enables, IDA PMID:1601880; IDA PMID:2824465; IEA
- mutM (DNA-formamidopyrimidine glycosylase): enables, EXP PMID:1649454; IDA PMID:1731864; IDA PMID:2664776; IDA PMID:8473347
- relE (mRNA interferase toxin RelE): enables, IBA
- rnhA (ribonuclease HI): enables, IDA PMID:4572736
- yoeB (ribosome-dependent mRNA interferase toxin YoeB): enables, IEA; IBA

Genes annotated directly: enables, IEA (10):
xthA, nfi, ymfN, higB, yajD, rbn, vsr, mcrA, sbcD, mrr

Complexes and other annotated entities (1):
- Cas1-Cas2 complex: enables, IDA PMID:26478180

Further genes annotated to more specific terms (47):
- cas3 (CRISPR-associated endonuclease/helicase Cas3)
- casE (pre-CRISPR RNA endonuclease)
- cho (excinuclease Cho)
- chpB (endoribonuclease toxin ChpB)
- ghoS (antitoxin of the GhoTS toxin-antitoxin system)
- hicA (mRNA interferase toxin HicA)
- hsdR (type I restriction enzyme EcoKI endonuclease subunit)
- mazF (endoribonuclease toxin MazF)
- McrB-S
- mcrC (Type IV methyl-directed restriction enzyme EcoKMcrBC subunit)
- mqsR (mRNA interferase toxin MqsR)
- nei (endonuclease VIII)
- nfo (endonuclease IV)
- nth (endonuclease III)
- ralR (endodeoxyribonuclease toxin RalR)
- rayT (REP-associated tyrosine transposase)
- recA (DNA recombination/repair protein RecA)
- recB (exodeoxyribonuclease V subunit RecB)
- rna (RNase I)
- rnc (RNase III)
- rne (ribonuclease E)
- rng (RNase G)
- rnhB (RNase HII)
- rnlA (RNase LS, toxin of the RnlAB toxin-antitoxin system)
- rnpA (RNase P protein component)
- rpnA (recombination-promoting nuclease RpnA)
- rpnB (recombination-promoting nuclease RpnB)
- rpnC (recombination-promoting nuclease RpnC)
- rpnE (inactive recombination-promoting nuclease-like protein RpnE)
- rpsP (30S ribosomal subunit protein S16)
- rusA (crossover junction endodeoxyribonuclease RusA)
- ruvC (crossover junction endodeoxyribonuclease RuvC)
- sbcC (ATP-dependent structure-specific DNA nuclease - SbcC subunit)
- smrA (DNA endonuclease SmrA)
- smrB (ribosome rescue factor SmrB)
- symE (nucleoid-associated protein SymE)
- uvrA (UvrABC excision nuclease subunit A)
- uvrB (UvrABC excision nuclease subunit B)
- uvrC (UvrABC excision nuclease subunit C)
- yafO (ribosome-dependent mRNA interferase toxin YafO)
- yafQ (ribosome-dependent mRNA interferase toxin YafQ)
- ybeY (endoribonuclease YbeY)
- ydiZ (putative endoribonuclease YdiZ)
- ygdG (flap endonuclease)
- yhaV (ribosome-dependent mRNA interferase toxin YhaV)
- yhbQ (DNA damage response nuclease YhbQ)
- yicC (putative RNase adaptor protein YicC)

Identifier: GO:0004519
Parent terms: is a nuclease activity
Child terms with annotated genes: DNA endonuclease activity (34); RNA endonuclease activity (27)
